# regulation of cellular response to glucose starvation

Organism: Candida dubliniensis CD36
Source: Gene Ontology annotations
Aspect: biological process
Evidence codes: IEA electronic annotation

Any process that modulates the frequency, rate or extent of cellular response to glucose starvation.

Genes annotated directly (1):
- CDC28 (cyclin-dependent serine/threonine-protein kinase): acts upstream of or within, IEA

Identifier: GO:1904547
Parent terms: is a regulation of response to nutrient levels; is a regulation of cellular response to stress
Regulates: regulates cellular response to glucose starvation
